Organism: Rattus norvegicus
Source: Rat Genome Database disease ontology annotations
Evidence codes: ISO sequence orthology

Genes annotated directly (1):
- Dnmt1 (DNA methyltransferase 1): ISO from CTD; ISO from OMIM; ISO from ClinVar PMID:17576681

Disease: autosomal dominant cerebellar ataxia, deafness and narcolepsy
An autosomal dominant cerebellar ataxia that is characterized by ataxia, sensorineal deafness, narcolepsy with cataplexy, and dementia, has material basis in mutation in the DNMT1 gene.
Identifier: DOID:0050968
Synonyms: ADCADN; cerebellar ataxia, deafness, and narcolepsy
Parent terms: is a sensorineural hearing loss; is a autosomal dominant cerebellar ataxia; is a narcolepsy
